Organism: Mus musculus
Source: TFLink, small- and large-scale evidence (part 3 of 3)

Targets, continued:
Purg, Pus1, Pus10, Pus3, Pus7, Pus7l, Pusl1, Pvr, Pwp1, Pwp2, Pwwp2a, Pwwp2b, Pwwp3a, Pwwp3b, Pxk, Pxmp2, Pxmp4, Pxn, Pxylp1, Pycard, Pycr1, Pycr2, Pygo1, Pygo2, Pym1,
Pyroxd1, Pyurf, Qars1, Qdpr, Qki, Qng1, Qpct, Qpctl, Qrfp, Qrich1, Qser1, Qsox1, Qsox2, Qtman, Qtrt1, Qtrt2, R3hcc1, R3hcc1l, R3hdm1, R3hdm2, R3hdm4, Rab10, Rab11a, Rab11b, Rab11fip2,
Rab11fip5, Rab12, Rab13, Rab14, Rab15, Rab17, Rab18, Rab1a, Rab1b, Rab22a, Rab23, Rab24, Rab25, Rab27a, Rab28, Rab29, Rab2a, Rab2b, Rab30, Rab33a, Rab33b, Rab34, Rab35, Rab36, Rab37,
Rab39a, Rab3a, Rab3d, Rab3gap1, Rab3gap2, Rab3il1, Rab3ip, Rab40b, Rab40c, Rab43, Rab4a, Rab4b, Rab5a, Rab5b, Rab5c, Rab5if, Rab6a, Rab6b, Rab7, Rab8a, Rab8b, Rab9, Rabep2, Rabepk, Rabgap1,
Rabgap1l, Rabgef1, Rabggta, Rabggtb, Rabif, Rabl2, Rabl3, Rabl6, Rac1, Rac2, Rac3, Racgap1, Rad1, Rad17, Rad18, Rad21, Rad23a, Rad23b, Rad50, Rad51, Rad51ap1, Rad51b, Rad51c, Rad51d, Rad52,
Rad54b, Rad54l, Rad54l2, Rad9b, Rae1, Raf1, Rai1, Rai14, Rala, Ralb, Ralbp1, Ralgapb, Ralgds, Ralgps2, Raly, Ramac, Ramp1, Ramp2, Ran, Ranbp1, Ranbp10, Ranbp17, Ranbp2, Ranbp6, Ranbp9,
Rangap1, Rap1b, Rap1gap, Rap1gap2, Rap1gds1, Rap2a, Rapgef1, Rapgef2, Rapgef3, Rapgef6, Raph1, Rara, Rarb, Rarg, Rarres2, Rars1, Rars2, Rasa1, Rasa2, Rasa3, Rasa4, Rasal1, Rasal2, Rasd1, Rasef,
Rasgef1a, Rasgef1b, Rasgrf1, Rasgrp2, Rasgrp3, Rasl10a, Rasl11a, Rasl11b, Rasl12, Rassf1, Rassf10, Rassf2, Rassf3, Rassf9, Raver1, Raver2, Rb1, Rb1cc1, Rbak, Rbbp4, Rbbp5, Rbbp6, Rbbp7, Rbbp8, Rbbp8nl,
Rbbp9, Rbck1, Rbfa, Rbfox2, Rbfox3, Rbis, Rbks, Rbl2, Rbm10, Rbm12, Rbm12b2, Rbm14, Rbm15, Rbm18, Rbm20, Rbm22, Rbm25, Rbm26, Rbm28, Rbm3, Rbm33, Rbm34, Rbm38, Rbm39, Rbm4,
Rbm42, Rbm43, Rbm45, Rbm46, Rbm47, Rbm48, Rbm4b, Rbm5, Rbm6, Rbm7, Rbm8a, Rbms2, Rbmxl1, Rbmxl2, Rbp4, Rbpj, Rbpjl, Rbpms, Rbpms2, Rbsn, Rbx1, Rc3h1, Rc3h2, Rcan1, Rcan2,
Rcan3, Rcbtb1, Rcbtb2, Rcc1, Rcc1l, Rcc2, Rccd1, Rce1, Rcl1, Rcn1, Rcn2, Rcn3, Rcor1, Rcor2, Rcor3, Rcsd1, Rd3, Rdh1, Rdh10, Rdh11, Rdh13, Rdh14, Rdh16f1, Rdh5, Rdm1,
Rdx, Reck, Recql, Recql4, Recql5, Reep2, Reep4, Reep5, Reep6, Rela, Relb, Relch, Rell1, Rell2, Rem1, Rem2, Repin1, Reps1, Reps2, Rer1, Rere, Rerg, Resf1, Rest, Ret,
Retreg2, Retreg3, Retsat, Rev1, Rev3l, Rex1bd, Rexo1, Rexo2, Rexo4, Rexo5, Rfc1, Rfc3, Rfc4, Rfc5, Rfesd, Rffl, Rfk, Rflna, Rflnb, Rfng, Rft1, Rftn1, Rfwd3, Rfx1, Rfx2,
Rfx3, Rfx4, Rfx5, Rfx6, Rfx7, Rfxap, Rgcc, Rgl1, Rgl2, Rgma, Rgmb, Rgp1, Rgs12, Rgs16, Rgs19, Rgs20, Rgs22, Rgs3, Rgs6, Rgs7, Rgs9, Rgs9bp, Rhbdd1, Rhbdd2, Rhbdd3,
Rhbdf1, Rhbdf2, Rhbdl1, Rheb, Rhebl1, Rhoa, Rhob, Rhobtb1, Rhobtb2, Rhoc, Rhod, Rhof, Rhog, Rhoj, Rhoq, Rhot1, Rhot2, Rhpn1, Rhpn2, Ribc1, Ric1, Ric8a, Ric8b, Rictor, Rida,
Rif1, Rigi, Rilp, Rilpl2, Rimbp2, Rimklb, Rin1, Rin2, Ring1, Rint1, Riok2, Riok3, Riox2, Ripk1, Ripk2, Ripk4, Ripor1, Ripor2, Ripply1, Rit1, Rita1, Rlf, Rlim, Rmc1, Rmdn1,
Rmdn2, Rmdn3, Rmi1, Rmi2, Rmnd1, Rmnd5a, Rmnd5b, Rmp64, Rnaseh2a, Rnaseh2b, Rnaseh2c, Rnasel, Rnd2, Rnd3, Rnf10, Rnf103, Rnf11, Rnf111, Rnf113a1, Rnf113a2, Rnf114, Rnf115, Rnf121, Rnf123, Rnf125,
Rnf126, Rnf128, Rnf13, Rnf130, Rnf135, Rnf14, Rnf141, Rnf144a, Rnf144b, Rnf145, Rnf146, Rnf149, Rnf152, Rnf157, Rnf166, Rnf167, Rnf168, Rnf169, Rnf17, Rnf170, Rnf181, Rnf182, Rnf185, Rnf187, Rnf19a,
Rnf19b, Rnf2, Rnf20, Rnf207, Rnf208, Rnf214, Rnf215, Rnf216, Rnf217, Rnf220, Rnf224, Rnf227, Rnf24, Rnf25, Rnf26, Rnf31, Rnf34, Rnf38, Rnf39, Rnf4, Rnf40, Rnf41, Rnf43, Rnf44, Rnf5,
Rnf6, Rnf7, Rnf7l, Rnf8, Rnft1, Rnft2, Rngtt, Rnh1, Rnls, Rnmt, Rnpc3, Rnpep, Ro60, Robo1, Robo3, Robo4, Rock1, Rock2, Rogdi, Rom1, Romo1, Ropn1l, Ror1, Ror2, Rp2,
Rp9, Rpa3, Rpain, Rpap1, Rpap2, Rpap3, Rpe, Rpf1, Rpf2, Rpgr, Rpgrip1l, Rph3a, Rph3al, Rpia, Rpl10, Rpl10a, Rpl11, Rpl12, Rpl13, Rpl13a, Rpl14, Rpl15, Rpl17, Rpl18, Rpl18a,
Rpl19, Rpl21, Rpl22, Rpl22l1, Rpl23, Rpl23a, Rpl24, Rpl26, Rpl27, Rpl27a, Rpl28, Rpl29, Rpl3, Rpl30, Rpl31, Rpl32, Rpl34, Rpl35, Rpl35a, Rpl36, Rpl36a, Rpl37, Rpl38, Rpl39, Rpl3l,
Rpl4, Rpl41, Rpl5, Rpl6, Rpl7, Rpl7a, Rpl7l1, Rpl8, Rpl9, Rplp0, Rplp1, Rplp2, Rpn1, Rpn2, Rpp14, Rpp21, Rpp25l, Rpp38, Rpp40, Rprd2, Rprm, Rps10, Rps11, Rps12, Rps14,
Rps15, Rps15a, Rps16, Rps17, Rps18, Rps19, Rps19bp1, Rps2, Rps20, Rps21, Rps23, Rps23rg1, Rps24, Rps25, Rps26, Rps27, Rps27a, Rps27l, Rps28, Rps29, Rps3, Rps3a1, Rps5, Rps6, Rps6ka1,
Rps6ka2, Rps6ka3, Rps6ka4, Rps6ka5, Rps6kb1, Rps6kb2, Rps7, Rps8, Rps9, Rpsa, Rptor, Rpusd1, Rpusd2, Rpusd3, Rpusd4, Rraga, Rragc, Rras, Rras2, Rrbp1, Rreb1, Rrh, Rrm1, Rrm2, Rrn3,
Rrp1, Rrp12, Rrp15, Rrp1b, Rrp36, Rrp7a, Rrp8, Rrp9, Rrs1, Rsad1, Rsbn1, Rsbn1l, Rsf1, Rsl1d1, Rsl24d1, Rsph1, Rsph3b, Rsph9, Rspry1, Rsrc1, Rsrc2, Rsrp1, Rsu1, Rtca, Rtcb,
Rtel1, Rtf1, Rtf2, Rtkn, Rtkn2, Rtl5, Rtl6, Rtl8b, Rtn1, Rtn2, Rtn3, Rtn4, Rtn4rl1, Rtn4rl2, Rtp2, Rtp4, Rtraf, Rubcn, Rubcnl, Rufy1, Rufy2, Rufy3, Rufy4, Rundc1, Runx1t1,
Runx2, Rusc1, Rusc2, Rusf1, Ruvbl1, Ruvbl2, Rwdd1, Rwdd2a, Rwdd2b, Rwdd3, Rwdd4a, Rxfp2, Rxra, Rxrb, Rxylt1, Ryk, Ryr2, S100a1, S100a10, S100a13, S100a16, S100a3, S100a4, S100a6, S100pbp,
S1pr3, S1pr5, Saa3, Saal1, Sac3d1, Sack1d, Sack1f, Sack1h, Sacm1l, Sacs, Sae1, Safb, Safb2, Sall2, Sall4, Samd10, Samd12, Samd14, Samd15, Samd4, Samd8, Samhd1, Samm50, Samtor, Sanbr,
Sap30, Sap30bp, Sar1a, Sar1b, Saraf, Sarm1, Sarnp, Sars1, Sars2, Sart1, Sart3, Sash1, Sass6, Sat2, Satb1, Sav1, Saxo1, Saxo2, Saxo6, Saysd1, Sbds, Sbf1, Sbf2, Sbk1, Sbno1,
Sbno2, Sbsn, Sbspon, Sc5d, Scaf1, Scaf11, Scaf4, Scaf8, Scai, Scamp1, Scamp3, Scamp4, Scamp5, Scap, Scara3, Scara5, Scarb1, Scarb2, Scarf1, Sccpdh, Scd1, Scfd1, Scfd2, Scg2, Scg5,
Schip1, Scin, Sclt1, Scly, Scmh1, Scn2a, Scn2b, Scn3a, Scn9a, Scnn1g, Sco1, Sco2, Scoc, Scp2, Scpep1, Scrib, Scrn3, Scrt1, Sct, Scube2, Scube3, Scyl2, Scyl3, Sdad1, Sdc1,
Sdc2, Sdc4, Sdcbp, Sdccag8, Sde2, Sdf2, Sdf4, Sdha, Sdhaf2, Sdhaf3, Sdhb, Sdhc, Sdhd, Sdk1, Sdk2, Sdr39u1, Sdsl, Sec11a, Sec11c, Sec13, Sec14l1, Sec14l2, Sec14l5, Sec16a, Sec22a,
Sec22b, Sec22c, Sec23a, Sec23ip, Sec24a, Sec24b, Sec24c, Sec24d, Sec31a, Sec61a1, Sec61a2, Sec61b, Sec61g, Sec62, Secisbp2, Secisbp2l, Sectm1b, Seh1l, Sel1l, Sel1l3, Selenbp1, Selenof, Selenoi, Selenok, Selenoo,
Selenop, Selenos, Selenot, Selenow, Sem1, Sema3b, Sema3c, Sema3f, Sema4a, Sema4b, Sema4c, Sema5a, Sema6a, Sema6c, Senp1, Senp2, Senp3, Senp5, Senp6, Senp7, Senp8, Sephs1, Sephs2, Sepsecs, Septin10,
Septin11, Septin2, Septin4, Septin7, Septin8, Septin9, Serac1, Serbp1, Serf1, Serf2, Sergef, Serhl, Serinc1, Serinc3, Serinc4, Serinc5, Serp1, Serp2, Serpinb12, Serpinb3a, Serpinb6c, Serpinc1, Serpine1, Serpine2, Serping1,
Serpini1, Sertad1, Sertad2, Sertad3, Sertad4, Sertm1, Sesn1, Sesn3, Sestd1, Set, Setbp1, Setd1a, Setd1b, Setd2, Setd3, Setd5, Setd6, Setd7, Setdb2, Setmar, Setx, Sez6, Sez6l2, Sf1, Sf3a1,
Sf3a2, Sf3a3, Sf3b1, Sf3b2, Sf3b3, Sf3b4, Sfi1, Sfmbt1, Sfmbt2, Sfn, Sfpq, Sfr1, Sfrp1, Sfrp2, Sfrp4, Sfswap, Sft2d1, Sftpc, Sftpd, Sfxn2, Sfxn3, Sfxn4, Sfxn5, Sgcb, Sgce,
Sgf29, Sgk1, Sgms1, Sgms2, Sgo1, Sgo2, Sgpl1, Sgsh, Sgsm1, Sgsm2, Sgsm3, Sgta, Sgtb, Sh2b1, Sh2b3, Sh2d3c, Sh2d4b, Sh2d5, Sh2d6, Sh3bgrl, Sh3bgrl2, Sh3bgrl3, Sh3bp1, Sh3bp2, Sh3bp4,
Sh3bp5, Sh3bp5l, Sh3d19, Sh3gl1, Sh3gl2, Sh3glb1, Sh3glb2, Sh3kbp1, Sh3pxd2a, Sh3pxd2b, Sh3rf1, Sh3rf2, Sh3tc1, Sh3tc2, Sh3yl1, Shank2, Shank3, Sharpin, Shb, Shc1, Shc3, Shc4, Shcbp1l, Shd, She,
Shf, Shisa3, Shisa4, Shisa5, Shisa6, Shisa7, Shisal2a, Shkbp1, Shld1, Shld2, Shmt1, Shmt2, Shoc2, Shox2, Shpk, Shprh, Shq1, Shroom1, Shroom2, Shroom3, Shroom4, Shtn1, Siae, Siah1a, Siah1b,
Sidt2, Sigmar1, Sik1, Sik2, Sik3, Sike1, Sil1, Simc1, Sin3a, Sin3b, Sinhcaf, Sipa1, Sipa1l1, Sipa1l3, Sir2l1, Siral2, Sirt1, Sirt2, Sirt3, Sirt4, Sirt5, Sirt6, Siva1, Six1, Six2,
Six4, Ska1, Ska2, Ska3, Skap2, Ski, Skic2, Skic3, Skic8, Skida1, Skil, Skp1, Skp2, Slain1, Slain2, Slbp, Slc10a3, Slc10a6, Slc10a7, Slc11a2, Slc12a2, Slc12a4, Slc12a5, Slc12a6, Slc12a7,
Slc12a8, Slc12a9, Slc13a2, Slc13a3, Slc13a5, Slc15a2, Slc15a4, Slc16a1, Slc16a10, Slc16a11, Slc16a12, Slc16a13, Slc16a14, Slc16a3, Slc16a9, Slc17a5, Slc19a1, Slc19a2, Slc1a2, Slc1a3, Slc1a4, Slc1a5, Slc20a1, Slc22a15, Slc22a17,
Slc22a21, Slc22a23, Slc22a4, Slc22a5, Slc23a2, Slc24a3, Slc24a4, Slc25a1, Slc25a11, Slc25a15, Slc25a17, Slc25a19, Slc25a20, Slc25a22, Slc25a23, Slc25a25, Slc25a26, Slc25a27, Slc25a28, Slc25a29, Slc25a3, Slc25a30, Slc25a32, Slc25a33, Slc25a35,
Slc25a36, Slc25a38, Slc25a39, Slc25a4, Slc25a40, Slc25a42, Slc25a44, Slc25a45, Slc25a46, Slc25a5, Slc25a51, Slc25a53, Slc26a10, Slc26a11, Slc26a2, Slc26a6, Slc27a2, Slc27a3, Slc27a4, Slc28a2, Slc29a1, Slc29a2, Slc29a3, Slc2a1, Slc2a12,
Slc2a13, Slc2a3, Slc2a4, Slc2a6, Slc2a8, Slc2a9, Slc30a1, Slc30a2, Slc30a3, Slc30a4, Slc30a5, Slc30a6, Slc30a7, Slc30a9, Slc31a1, Slc33a1, Slc33a2, Slc34a3, Slc35a1, Slc35a2, Slc35a3, Slc35a4, Slc35b1, Slc35b2, Slc35b3,
Slc35b4, Slc35c1, Slc35d1, Slc35d3, Slc35e1, Slc35e2, Slc35e3, Slc35e4, Slc35f5, Slc35f6, Slc35g1, Slc35h1, Slc36a4, Slc37a2, Slc37a3, Slc37a4, Slc38a10, Slc38a12, Slc38a6, Slc38a7, Slc38a9, Slc39a1, Slc39a10, Slc39a11, Slc39a13,
Slc39a14, Slc39a2, Slc39a3, Slc39a6, Slc39a7, Slc39a9, Slc3a2, Slc40a1, Slc41a1, Slc41a2, Slc41a3, Slc43a1, Slc43a3, Slc44a1, Slc44a2, Slc44a3, Slc45a4, Slc47a2, Slc48a1, Slc4a1, Slc4a11, Slc4a1ap, Slc4a2, Slc4a4, Slc4a7,
Slc4a8, Slc52a2, Slc52a3, Slc5a6, Slc5a9, Slc60a1, Slc60a2a, Slc60a2b, Slc60a2c, Slc61a1, Slc66a1, Slc66a2, Slc68a1, Slc68a2, Slc6a15, Slc6a16, Slc6a17, Slc6a2, Slc6a8, Slc6a9, Slc71a2, Slc72a1, Slc75a1, Slc7a1, Slc7a11,
Slc7a3, Slc7a5, Slc7a6, Slc7a6os, Slc7a7, Slc7a8, Slc8a2, Slc8b1, Slc9a1, Slc9a2, Slc9a5, Slc9a6, Slc9a8, Slc9d1, Slco1a4, Slco1a7, Slco3a1, Slco4a1, Slco5a1, Slf2, Slfn2, Slfn5, Slfn8, Slirp, Slit1,
Slit2, Slit3, Slitrk2, Slk, Slmap, Sltm, Slu7, Slx1b, Slx4, Slx4ip, Slx9, Smad1, Smad2, Smad3, Smad4, Smad5, Smad6, Smad7, Smagp, Smap1, Smarca4, Smarca5, Smarcal1, Smarcc1, Smarcc2,
Smarcd1, Smarcd2, Smarcd3, Smarce1, Smc2, Smc3, Smc4, Smc5, Smchd1, Smcr8, Smdt1, Smg1, Smg5, Smg6, Smg7, Smg8, Smg9, Smim10l1, Smim10l2a, Smim11, Smim13, Smim14, Smim19, Smim20, Smim26,
Smim29, Smim3, Smim30, Smim33, Smim35, Smim40, Smim7, Smim8, Smn1, Smndc1, Smo, Smoc1, Smoc2, Smok2a, Smox, Smpd1, Smpd2, Smpd3, Smpd4, Smpd5, Smpdl3a, Sms, Smtn, Smtnl1, Smtnl2,
Smu1, Smurf1, Smurf2, Smyd5, Snai1, Snai3, Snap23, Snap29, Snap47, Snapc1, Snapc2, Snapc3, Snapc4, Snapc5, Snapin, Sncaip, Snd1, Snf8, Snhg16, Snip1, Snn, Snrk, Snrnp200, Snrnp25, Snrnp27,
Snrnp35, Snrnp40, Snrnp48, Snrnp70, Snrpa, Snrpa1, Snrpb, Snrpb2, Snrpc, Snrpd1, Snrpd2, Snrpd3, Snrpe, Snrpf, Snrpg, Sntb2, Snu13, Snupn, Snw1, Snx1, Snx10, Snx11, Snx12, Snx13, Snx14,
Snx15, Snx17, Snx18, Snx19, Snx2, Snx24, Snx25, Snx27, Snx29, Snx3, Snx31, Snx32, Snx4, Snx5, Snx6, Snx7, Snx8, Snx9, Soat1, Soat2, Sobp, Socs1, Socs2, Socs3, Socs4,
Socs5, Sod1, Son, Sorbs2, Sorcs2, Sord, Sos1, Sos2, Sox12, Sox13, Sox14, Sox17, Sox18, Sox21, Sox5, Sox6, Sox7, Sox9, Sp1, Sp100, Sp2, Sp3, Sp4, Sp5, Sp9,
Spa17, Spaca6, Spaca7, Spaca9, Spag4, Spag5, Spag7, Spag9, Sparc, Spart, Spast, Spata1, Spata13, Spata17, Spata18, Spata20, Spata24, Spata2l, Spata31e2, Spata32, Spata33, Spata6, Spata6l, Spata7, Spats2l,
Spc24, Spc25, Spcs1, Spcs2, Spcs3, Spdl1, Spdye4b, Specc1, Specc1l, Spef1, Speg, Spg11, Spg7, Sphk1, Sphk2, Spic, Spice1, Spidr, Spin1, Spindoc, Spink10, Spint1, Spint2, Spire2, Spmip7,
Spns1, Spock1, Spop, Spout1, Spp1, Sppl2b, Sppl3, Spr, Spred1, Spred2, Spred3, Spring1, Sprn, Sprtn, Spry1, Spry2, Spry4, Spryd4, Spryd7, Spsb1, Spsb2, Spsb3, Spsb4, Sptan1, Sptb,
Sptbn1, Sptbn4, Sptlc1, Sptlc2, Sptlc3, Sptssa, Sptssb, Spty2d1, Sqle, Sqstm1, Sra1, Srbd1, Srcap, Srd5a1, Srd5a3, Srebf1, Srek1ip1, Srf, Srfbp1, Srgap1, Srgap2, Srgap3, Srgn, Sri, Srl,
Srm, Srms, Srp14, Srp19, Srp68, Srp72, Srp9, Srpk1, Srpk2, Srpra, Srprb, Srr, Srrd, Srrm1, Srrm2, Srrm3, Srrm4, Srrt, Srsf1, Srsf10, Srsf11, Srsf2, Srsf3, Srsf5, Srsf6,
Srsf7, Srsf9, Srxn1, Ss18, Ss18l1, Ss18l2, Ssb, Ssbp1, Ssbp2, Ssbp3, Ssc4d, Ssc5d, Ssh1, Ssh2, Ssh3, Ssmem1, Sspn, Sspo, Ssr1, Ssr2, Ssr3, Ssr4, Ssrp1, Ssx2ip, St13,
St3gal2, St3gal3, St3gal4, St3gal5, St3gal6, St6gal1, St6galnac4, St7l, St8sia1, St8sia5, Stag1, Stag2, Stag3, Stam, Stam2, Stap2, Stard10, Stard13, Stard3, Stard3nl, Stard4, Stard5, Stard7, Stard9, Stat3,
Stat5a, Stat5b, Stat6, Stau1, Stau2, Stc1, Stc2, Steap1, Steap3, Stil, Stim1, Stim2, Stip1, Stk10, Stk11, Stk11ip, Stk17b, Stk24, Stk25, Stk3, Stk31, Stk32c, Stk36, Stk38, Stk38l,
Stk39, Stk4, Stk40, Stkld1, Stmn1, Stn1, Stoml2, Ston1, Stox1, Stox2, Stpg1, Stpg2, Stra6, Strada, Stradb, Strbp, Strip1, Strip2, Strn, Strn3, Strn4, Stt3a, Stt3b, Stub1, Stum,
Stx11, Stx12, Stx16, Stx17, Stx18, Stx1a, Stx3, Stx4a, Stx5a, Stx8, Stxbp1, Stxbp3, Stxbp4, Stxbp5l, Styk1, Styx, Styxl1, Sub1, Sucla2, Suclg1, Suclg2, Suco, Suds3, Sufu, Sugct,
Sugp1, Sugp2, Sugt1, Sulf1, Sulf2, Sult1a1, Sult2a7, Sult2b1, Sult4a1, Sumf1, Sumf2, Sumo1, Sumo2, Sumo3, Sun1, Sun2, Sun3, Supt16, Supt20, Supt3, Supt4a, Supt5, Supt6, Supt7l, Supv3l1,
Surf1, Surf2, Surf4, Surf6, Susd1, Susd2, Susd4, Susd5, Susd6, Suv39h1, Suv39h2, Suz12, Sv2a, Sv2c, Svbp, Svil, Svip, Svop, Swap70, Swi5, Swsap1, Swt1, Syap1, Sycn, Sycp1,
Syde1, Syde2, Syf2, Sympk, Syn3, Syncrip, Syndig1, Syne1, Syne2, Syne3, Syngap1, Syngr3, Syngr4, Synj1, Synj2, Synj2bp, Synm, Synpo, Synpo2, Synrg, Syp, Sypl2, Sys1, Syt13, Syt14,
Syt2, Syt3, Syt7, Syt8, Syt9, Sytl1, Syvn1, Szrd1, Szt2, Taar2, Tab1, Tab2, Tab3, Tacc1, Tacc2, Tacc3, Taco1, Tada1, Tada2b, Tada3, Taf1, Taf10, Taf11, Taf12, Taf13,
Taf15, Taf1b, Taf1c, Taf1d, Taf3, Taf4, Taf4b, Taf5, Taf5l, Taf6, Taf6l, Taf8, Taf9, Tafa3, Tagap, Tagap1, Tagln2, Tagln3, Tal1, Taldo1, Tamalin, Tamm41, Tanc1, Tanc2, Tango2,
Tango6, Taok1, Taok2, Taok3, Tap1, Tap2, Tapbp, Tapbpl, Tapt1, Tarbp1, Tarbp2, Tardbp, Tars1, Tars2, Tars3, Tas1r1, Tasor, Tasor2, Tasp1, Tatdn1, Tatdn2, Tatdn3, Tax1bp1, Taz, Tbc1d1,
Tbc1d10a, Tbc1d10b, Tbc1d10c, Tbc1d12, Tbc1d13, Tbc1d14, Tbc1d15, Tbc1d16, Tbc1d17, Tbc1d19, Tbc1d2, Tbc1d20, Tbc1d22a, Tbc1d22b, Tbc1d24, Tbc1d2b, Tbc1d30, Tbc1d31, Tbc1d32, Tbc1d4, Tbc1d5, Tbc1d7, Tbc1d8, Tbc1d8b, Tbc1d9,
Tbc1d9b, Tbca, Tbcb, Tbcc, Tbccd1, Tbcd, Tbce, Tbcel, Tbck, Tbk1, Tbkbp1, Tbl1x, Tbl1xr1, Tbl2, Tbl3, Tbp, Tbpl1, Tbrg1, Tbrg4, Tbx18, Tbx3, Tbxas1, Tc2n, Tcaf1, Tcam1,
Tcea1, Tcea2, Tcea3, Tceal8, Tceanc2, Tcerg1, Tcf12, Tcf15, Tcf19, Tcf23, Tcf25, Tcf3, Tcf4, Tcf7, Tcf7l2, Tchp, Tcim, Tcirg1, Tcn2, Tcof1, Tcp1, Tcp11l1, Tcp11l2, Tcta, Tcte2,
Tctn1, Tctn3, Tdg, Tdh, Tdp1, Tdp2, Tdrd3, Tdrd5, Tdrd6, Tdrd7, Tdrp, Tead2, Tead3, Tec, Tecpr1, Tecpr2, Tectb, Tedc1, Teddm2, Tef, Tefm, Telo2, Ten1, Tenm4, Tent2,
Tent4a, Tent4b, Tent5a, Tent5b, Tent5c, Tent5d, Tep1, Tepsin, Terf1, Terf2, Terf2ip, Tes, Tesc, Tesk1, Tesk2, Tesmin, Tet1, Tet2, Tet3, Tex13b, Tex14, Tex2, Tex22, Tex261, Tex264,
Tex30, Tex46, Tex9, Tfam, Tfb1m, Tfb2m, Tfcp2, Tfcp2l1, Tfdp1, Tfe3, Tfeb, Tff2, Tfg, Tfip11, Tfpi, Tfpt, Tfr2, Tfrc, Tgds, Tgfb1, Tgfb1i1, Tgfb3, Tgfbi, Tgfbr1, Tgfbr2,
Tgfbr3, Tgfbrap1, Tgif1, Tgm2, Tgm7, Tgoln1, Tgs1, Thap1, Thap11, Thap12, Thap2, Thap3, Thap4, Thap7, Thbs1, Thbs3, Them4, Them5, Them6, Thg1l, Thnsl1, Thnsl2, Thoc1, Thoc2l, Thoc3,
Thoc6, Thoc7, Thop1, Thra, Thrap3, Thrb, Thsd4, Thsd7a, Thsd7b, Thtpa, Thumpd2, Thumpd3, Thy1, Thyn1, Tia1, Tial1, Tiam1, Tiam2, Ticam1, Ticrr, Tie1, Tifa, Tifab, Tigar, Tigd2,
Tigd3, Tigd5, Timcc, Timeless, Timm10, Timm10b, Timm13, Timm17a, Timm17b, Timm21, Timm22, Timm44, Timm50, Timm8b, Timm9, Timmdc1, Timp3, Timp4, Tinag, Tinagl1, Tinf2, Tipin, Tiprl, Tjap1, Tjp1,
Tjp2, Tk1, Tk2, Tkt, Tlcd1, Tlcd2, Tlcd3a, Tle1, Tle2, Tle3, Tle4, Tle6, Tlk1, Tlk2, Tln1, Tlnrd1, Tlr1, Tlr3, Tlr4, Tm2d1, Tm2d2, Tm2d3, Tm6sf2, Tm7sf2, Tm7sf3,
Tm9sf1, Tm9sf3, Tm9sf4, Tma16, Tma7, Tmbim1, Tmbim4, Tmbim6, Tmc4, Tmc6, Tmc7, Tmcc1, Tmcc2, Tmcc3, Tmco1, Tmco6, Tmed1, Tmed10, Tmed2, Tmed3, Tmed4, Tmed5, Tmed6, Tmed7, Tmed8,
Tmed9, Tmeff1, Tmeff2, Tmem101, Tmem102, Tmem106a, Tmem106b, Tmem106c, Tmem107, Tmem108, Tmem109, Tmem11, Tmem115, Tmem116, Tmem119, Tmem120a, Tmem120b, Tmem121b, Tmem123, Tmem126a, Tmem127, Tmem129, Tmem131, Tmem131l, Tmem132a,
Tmem135, Tmem138, Tmem140, Tmem141, Tmem143, Tmem144, Tmem145, Tmem147, Tmem14a, Tmem14c, Tmem150a, Tmem151a, Tmem154, Tmem156, Tmem158, Tmem160, Tmem161a, Tmem161b, Tmem163, Tmem164, Tmem165, Tmem167b, Tmem168, Tmem169, Tmem170,
Tmem170b, Tmem175, Tmem176b, Tmem179, Tmem179b, Tmem18, Tmem183a, Tmem184b, Tmem184c, Tmem19, Tmem191, Tmem198, Tmem203, Tmem208, Tmem209, Tmem214, Tmem216, Tmem217, Tmem219, Tmem220, Tmem222, Tmem223, Tmem229a, Tmem229b, Tmem230,
Tmem232, Tmem234, Tmem237, Tmem238, Tmem242, Tmem243, Tmem245, Tmem248, Tmem253, Tmem258, Tmem259, Tmem260, Tmem266, Tmem267, Tmem268, Tmem270, Tmem271rt, Tmem33, Tmem35a, Tmem37, Tmem38a, Tmem38b, Tmem39a, Tmem39b, Tmem40,
Tmem43, Tmem45a, Tmem45b, Tmem50b, Tmem53, Tmem54, Tmem59, Tmem60, Tmem63a, Tmem63b, Tmem64, Tmem65, Tmem67, Tmem68, Tmem69, Tmem70, Tmem79, Tmem80, Tmem86a, Tmem87a, Tmem8b, Tmem9, Tmem94, Tmem95, Tmem97,
Tmem98, Tmem9b, Tmf1, Tmod2, Tmod3, Tmpo, Tmppe, Tmprss12, Tmprss2, Tmprss4, Tmprss5, Tmsb10, Tmsb4x, Tmt1a, Tmtc1, Tmtc2, Tmtc3, Tmtc4, Tmub1, Tmub2, Tmx1, Tmx2, Tmx4, Tnc, Tnfaip1,
Tnfaip2, Tnfaip3, Tnfaip8, Tnfrsf11b, Tnfrsf12a, Tnfrsf18, Tnfrsf1a, Tnfrsf1b, Tnfrsf21, Tnfrsf9, Tnfsf12, Tnfsf13, Tnfsf9, Tnfsfm13, Tnik, Tnip1, Tnip2, Tnk1, Tnk2, Tnks, Tnks2, Tnni1, Tnpo1, Tnpo2, Tnpo3,
Tnrc18, Tnrc6a, Tnrc6b, Tnrc6c, Tns1, Tns3, Tob1, Tob2, Toe1, Togaram1, Tollip, Tom1l1, Tom1l2, Tomm20, Tomm20l, Tomm22, Tomm34, Tomm40, Tomm40l, Tomm5, Tomm7, Tomt, Top1, Top1mt, Top2a,
Top3a, Top3b, Topbp1, Tor1a, Tor1aip1, Tor1aip2, Tor1b, Tor2a, Tor3a, Tox, Tox2, Tox4, Tp63, Tpcn1, Tpcn2, Tpd52, Tpd52l1, Tpd52l2, Tpgs1, Tpgs2, Tpi1, Tpk1, Tpm1, Tpm2, Tpm3,
Tpmt, Tpp1, Tpp2, Tppp, Tppp3, Tpr, Tpra1, Tprg1l, Tprkb, Tpst1, Tpst2, Tpt1, Tpx2, Tra2a, Tra2b, Trabd2b, Traf1, Traf2, Traf3, Traf3ip2, Traf4, Traf5, Traf7, Traj25, Traj26,
Trak1, Trak2, Tram2, Trap1, Trappc1, Trappc10, Trappc11, Trappc12, Trappc13, Trappc14, Trappc2, Trappc2b, Trappc2l, Trappc3, Trappc3l, Trappc4, Trappc6a, Trappc8, Trappc9, Trav23, Trbv12-1, Trbv31, Trdmt1, Trex1, Trf,
Triap1, Trib1, Trib2, Trib3, Tril, Trim12a, Trim12c, Trim13, Trim14, Trim16, Trim17, Trim2, Trim23, Trim24, Trim25, Trim26, Trim27, Trim28, Trim31, Trim32, Trim34b, Trim36, Trim37, Trim39, Trim44,
Trim45, Trim47, Trim56, Trim59, Trim6, Trim63, Trim65, Trim69, Trim7, Trim71, Trim72, Trim8, Trio, Triobp, Trip11, Trip12, Trip13, Trip4, Trip6, Triqk, Trir, Trit1, Trmo, Trmt1, Trmt10a,
Trmt10b, Trmt10c, Trmt11, Trmt112, Trmt13, Trmt1l, Trmt2a, Trmt44, Trmt5, Trmt6, Trmt61a, Trmt9b, Trmu, Trnau1ap, Trnp1, Trnt1, Tro, Troap, Trp53, Trp53bp1, Trp53bp2, Trp53i11, Trp53inp1, Trp53inp2, Trp53rka,
Trp53rkb, Trpc4ap, Trpd52l3, Trpm2, Trpm4, Trpm5, Trpm7, Trpm8, Trpt1, Trpv3, Trub1, Trub2, Tsacc, Tsc1, Tsc2, Tsc22d1, Tsc22d2, Tsc22d3, Tsc22d4, Tsen15, Tsen2, Tsen34, Tsen54, Tsfm, Tsg101,
Tsga10, Tsku, Tsn, Tsnax, Tsnaxip1, Tspan1, Tspan12, Tspan13, Tspan14, Tspan15, Tspan17, Tspan18, Tspan2, Tspan3, Tspan33, Tspan4, Tspan5, Tspan6, Tspan7, Tspan9, Tspoap1, Tspyl1, Tspyl2, Tspyl4, Tspyl5,
Tsr1, Tsr2, Tssc4, Tssk6, Tst, Tstd2, Ttbk2, Ttc1, Ttc12, Ttc13, Ttc14, Ttc16, Ttc17, Ttc19, Ttc21b, Ttc23l, Ttc27, Ttc28, Ttc3, Ttc32, Ttc33, Ttc34, Ttc38, Ttc39a, Ttc39d,
Ttc4, Ttc41, Ttc5, Ttc7, Ttc7b, Ttc8, Ttc9c, Ttf1, Ttf2, Tti2, Ttl, Ttll1, Ttll10, Ttll11, Ttll12, Ttll13, Ttll4, Ttll5, Ttll7, Ttll9, Ttpal, Ttr, Ttyh1, Ttyh2, Ttyh3,
Tuba1b, Tuba4a, Tuba8, Tubb2a, Tubb2b, Tubb3, Tubb4b, Tubb5, Tubb6, Tubd1, Tubg1, Tubg2, Tubgcp2, Tubgcp3, Tubgcp4, Tubgcp5, Tubgcp6, Tufm, Tulp1, Tulp3, Tulp4, Tusc3, Tut1, Tut4, Tut7,
Tvp23b, Twf1, Twf2, Twist1, Twsg1, Txlna, Txlnb, Txlng, Txn1, Txn2, Txndc11, Txndc12, Txndc15, Txndc16, Txndc17, Txndc5, Txndc9, Txnip, Txnl1, Txnl4a, Txnl4b, Txnrd1, Txnrd2, Txnrd3, Tyro3,
Tyrp1, Tysnd1, Tyw1, Tyw2, Tyw3, Tyw5, Tzmp1, U2af1l4, U2af2, U2surp, Uap1l1, Uba1, Uba2, Uba3, Uba5, Uba52, Uba6, Uba7, Ubac1, Ubac2, Ubald1, Ubap1, Ubap2, Ubap2l, Ubash3a,
Ubash3b, Ubb, Ubc, Ube2a, Ube2b, Ube2c, Ube2d1, Ube2d2a, Ube2d3, Ube2e1, Ube2e2, Ube2g1, Ube2g2, Ube2h, Ube2i, Ube2j1, Ube2j2, Ube2k, Ube2l3, Ube2l6, Ube2m, Ube2n, Ube2o, Ube2q1, Ube2q2,
Ube2ql1, Ube2r2, Ube2s, Ube2t, Ube2v1, Ube2v2, Ube2w, Ube2z, Ube3a, Ube3b, Ube3c, Ube3d, Ube4a, Ube4b, Ubfd1, Ubiad1, Ubl3, Ubl4a, Ubl5, Ubl7, Ublcp1, Ubn1, Ubn2, Ubox5, Ubp1,
Ubqln1, Ubqln2, Ubqln4, Ubr1, Ubr2, Ubr3, Ubr4, Ubr5, Ubtd2, Ubxn1, Ubxn11, Ubxn2a, Ubxn2b, Ubxn4, Ubxn6, Ubxn7, Ubxn8, Uchl1, Uchl4, Uchl5, Uck1, Uck2, Uckl1, Uevld, Ufc1,
Ufd1, Ufl1, Ufm1, Ufsp2, Ugcg, Ugdh, Uggt1, Uggt2, Ugp2, Ugt1a1, Ugt1a6a, Ugt2a2, Ugt2b34, Uhmk1, Uhrf2, Uimc1, Ulbp1, Ulk1, Ulk2, Ulk3, Ulk4, Umad1, Umps, Unc119, Unc119b,
Unc13a, Unc45a, Unc50, Unc5cl, Unc5d, Unc79, Unc80, Ung, Unk, Unkl, Upf1, Upf2, Upf3a, Upk3bl, Upp1, Upp2, Uqcc1, Uqcc2, Uqcc3, Uqcc4, Uqcc5, Uqcc6, Uqcr10, Uqcr11, Uqcrc1,
Uqcrc2, Uqcrh, Urb1, Urb2, Urgcp, Urm1, Urod, Uros, Usb1, Use1, Usf1, Usf2, Usf3, Ush1g, Uso1, Usp1, Usp10, Usp12, Usp13, Usp14, Usp15, Usp16, Usp18, Usp19, Usp2,
Usp20, Usp21, Usp22, Usp24, Usp27x, Usp28, Usp29, Usp3, Usp30, Usp31, Usp32, Usp33, Usp34, Usp35, Usp36, Usp37, Usp38, Usp39, Usp4, Usp42, Usp43, Usp44, Usp45, Usp46, Usp47,
Usp48, Usp49, Usp5, Usp51, Usp53, Usp54, Usp6nl, Usp8, Usp9x, Uspl1, Utf1, Utp11, Utp14a, Utp14b, Utp15, Utp20, Utp23, Utp25, Utp3, Utp4, Utp6, Uvrag, Uvssa, Uxs1, Uxt,
Vamp1, Vamp2, Vamp3, Vamp4, Vamp5, Vamp8, Vangl1, Vangl2, Vapa, Vapb, Vars1, Vars2, Vash1, Vasn, Vasp, Vat1, Vav1, Vav2, Vav3, Vcam1, Vcan, Vcf1, Vcf2, Vcl, Vcpip1,
Vcpkmt, Vdac1, Vdac2, Vdac3, Vdr, Vegfa, Vegfc, Vezf1, Vezt, Vgll3, Vgll4, Vhl, Vipas39, Vipr2, Virma, Vkorc1, Vkorc1l1, Vldlr, Vma12, Vma22, Vmac, Vmn1r25, Vmn1r4, Vmn2r23, Vmp1,
Vnn1, Vopp1, Vpreb1a, Vps11, Vps13a, Vps13b, Vps13c, Vps13d, Vps16, Vps18, Vps25, Vps26a, Vps26b, Vps26c, Vps28, Vps29, Vps33a, Vps33b, Vps35, Vps35l, Vps36, Vps37a, Vps37b, Vps37d, Vps39,
Vps41, Vps45, Vps4a, Vps4b, Vps50, Vps51, Vps52, Vps53, Vps54, Vps72, Vps8, Vps9d1, Vrk1, Vrk2, Vrk3, Vrtn, Vsig10, Vsir, Vstm2a, Vstm4, Vta1, Vti1a, Vti1b, Vwa1, Vwa2,
Vwa3b, Vwa7, Vwa8, Vwf, Wac, Wapl, Wars1, Wars2, Wasf1, Wasf2, Washc1, Washc2, Washc3, Washc4, Wasl, Wbp1, Wbp11, Wbp1l, Wbp2, Wdfy1, Wdfy2, Wdfy3, Wdhd1, Wdpcp, Wdr1,
Wdr11, Wdr12, Wdr13, Wdr18, Wdr24, Wdr25, Wdr26, Wdr27, Wdr3, Wdr31, Wdr33, Wdr35, Wdr36, Wdr37, Wdr4, Wdr41, Wdr43, Wdr45, Wdr45b, Wdr46, Wdr47, Wdr5, Wdr53, Wdr55, Wdr5b,
Wdr6, Wdr62, Wdr7, Wdr70, Wdr73, Wdr74, Wdr75, Wdr76, Wdr77, Wdr81, Wdr82, Wdr83, Wdr83os, Wdr89, Wdr90, Wdr93, Wdr95, Wdsub1, Wdtc1, Wfdc3, Wfikkn2, Wfs1, Whamm, Whr1, Whrn,
Wif1, Wipf1, Wipf2, Wipi1, Wipi2, Wiz, Wls, Wnk1, Wnk2, Wnk4, Wnt1, Wnt10b, Wnt11, Wnt2b, Wnt4, Wnt5a, Wnt5b, Wnt7a, Wnt8a, Wnt9b, Wrap53, Wrap73, Wrn, Wsb1, Wsb2,
Wscd1, Wscd2, Wtap, Wtip, Wwc2, Wwox, Wwp1, Wwp2, Wwtr1, Xab2, Xaf1, Xbp1, Xdh, Xiap, Xkr4, Xkr6, Xkr8, Xndc1, Xntrpc, Xpa, Xpnpep1, Xpnpep3, Xpo1, Xpo4, Xpo5,
Xpo6, Xpo7, Xpot, Xpr1, Xrcc1, Xrcc2, Xrcc3, Xrcc4, Xrcc5, Xrcc6, Xrn1, Xrn2, Xrra1, Xtbd1, Xxylt1, Xylb, Yae1d1, Yaf2, Yap1, Yars1, Yars2, Ybx1, Ybx2, Ydjc, Yeats2,
Yeats4, Yes1, Yif1a, Yipf1, Yipf2, Yipf3, Yipf4, Yipf5, Yipf6, Yjefn3, Yju2, Yju2b, Ylpm1, Yme1l1, Yod1, Ypel1, Ypel2, Ypel3, Ypel5, Yrdc, Ythdc1, Ythdf1, Ythdf2, Ythdf3, Ywhab,
Ywhae, Ywhag, Ywhah, Ywhaq, Ywhaz, Yy1, Zbed4, Zbed6, Zbp1, Zbtb1, Zbtb11, Zbtb12, Zbtb14, Zbtb16, Zbtb17, Zbtb18, Zbtb2, Zbtb20, Zbtb21, Zbtb22, Zbtb24, Zbtb25, Zbtb26, Zbtb3, Zbtb33,
Zbtb34, Zbtb37, Zbtb38, Zbtb39, Zbtb4, Zbtb40, Zbtb41, Zbtb42, Zbtb43, Zbtb44, Zbtb45, Zbtb46, Zbtb47, Zbtb48, Zbtb49, Zbtb5, Zbtb6, Zbtb7a, Zbtb7b, Zbtb7c, Zbtb8a, Zbtb8b, Zbtb8os, Zbtb9, Zc2hc1c,
Zc3h10, Zc3h11a, Zc3h12a, Zc3h12c, Zc3h12d, Zc3h15, Zc3h3, Zc3h4, Zc3h6, Zc3h7a, Zc3hav1, Zc3hav1l, Zc3hc1, Zc4h2, Zcchc10, Zcchc14, Zcchc17, Zcchc2, Zcchc24, Zcchc3, Zcchc4, Zcchc7, Zcchc8, Zcchc9, Zcrb1,
Zcwpw1, Zdhhc1, Zdhhc13, Zdhhc14, Zdhhc16, Zdhhc17, Zdhhc18, Zdhhc2, Zdhhc21, Zdhhc23, Zdhhc24, Zdhhc3, Zdhhc5, Zdhhc6, Zdhhc7, Zdhhc8, Zdhhc9, Zeb1, Zeb2, Zer1, Zfand1, Zfand2a, Zfand2b, Zfand3, Zfand4,
Zfand5, Zfand6, Zfat, Zfc3h1, Zfhx2, Zfp1006, Zfp1008, Zfp101, Zfp105, Zfp106, Zfp11, Zfp110, Zfp111, Zfp112, Zfp113, Zfp114, Zfp119a, Zfp119b, Zfp12, Zfp120, Zfp128, Zfp13, Zfp141, Zfp142, Zfp143,
Zfp146, Zfp148, Zfp157, Zfp160, Zfp169, Zfp180, Zfp182, Zfp184, Zfp185, Zfp2, Zfp202, Zfp207, Zfp213, Zfp217, Zfp219, Zfp229, Zfp235, Zfp236, Zfp239, Zfp24, Zfp248, Zfp251, Zfp26, Zfp260, Zfp263,
Zfp266, Zfp267, Zfp27, Zfp273, Zfp275, Zfp276, Zfp277, Zfp28, Zfp280b, Zfp280c, Zfp280d, Zfp281, Zfp282, Zfp286, Zfp287, Zfp292, Zfp296, Zfp3, Zfp300, Zfp316, Zfp319, Zfp322a, Zfp324, Zfp326, Zfp329,
Zfp334, Zfp335, Zfp341, Zfp346, Zfp35, Zfp354a, Zfp354b, Zfp354c, Zfp358, Zfp36, Zfp362, Zfp366, Zfp367, Zfp369, Zfp36l1, Zfp36l2, Zfp37, Zfp382, Zfp383, Zfp384, Zfp385c, Zfp386, Zfp39, Zfp395, Zfp397,
Zfp398, Zfp40, Zfp407, Zfp408, Zfp41, Zfp410, Zfp414, Zfp422, Zfp423, Zfp426, Zfp428, Zfp438, Zfp444, Zfp446, Zfp451, Zfp457, Zfp458, Zfp459, Zfp46, Zfp467, Zfp472, Zfp473, Zfp493, Zfp503, Zfp51,
Zfp511, Zfp512, Zfp512b, Zfp513, Zfp516, Zfp518a, Zfp521, Zfp524, Zfp526, Zfp532, Zfp54, Zfp553, Zfp558, Zfp560, Zfp563, Zfp566, Zfp568, Zfp57, Zfp574, Zfp579, Zfp58, Zfp580, Zfp583, Zfp592, Zfp595,
Zfp597, Zfp598, Zfp60, Zfp605, Zfp606, Zfp607b, Zfp609, Zfp61, Zfp612, Zfp617, Zfp619, Zfp622, Zfp623, Zfp628, Zfp629, Zfp637, Zfp639, Zfp64, Zfp644, Zfp646, Zfp652, Zfp655, Zfp658, Zfp661, Zfp663,
Zfp664, Zfp667, Zfp668, Zfp672, Zfp68, Zfp687, Zfp688, Zfp689, Zfp69, Zfp691, Zfp697, Zfp7, Zfp704, Zfp706, Zfp707, Zfp708, Zfp709, Zfp710, Zfp712, Zfp715, Zfp719, Zfp729a, Zfp729b, Zfp74, Zfp740,
Zfp747, Zfp747l1, Zfp748, Zfp759, Zfp760, Zfp764, Zfp764l1, Zfp768, Zfp770, Zfp771, Zfp777, Zfp784, Zfp786, Zfp788, Zfp790, Zfp791, Zfp800, Zfp809, Zfp81, Zfp810, Zfp811, Zfp819, Zfp82, Zfp820, Zfp821,
Zfp825, Zfp827, Zfp830, Zfp84, Zfp846, Zfp85, Zfp850, Zfp865, Zfp866, Zfp868, Zfp87, Zfp871, Zfp879, Zfp882, Zfp9, Zfp90, Zfp91, Zfp93, Zfp932, Zfp933, Zfp935, Zfp938, Zfp94, Zfp941, Zfp945,
Zfp946, Zfp948, Zfp950, Zfp952, Zfp953, Zfp954, Zfp956, Zfp958, Zfp960, Zfp961, Zfp963, Zfp975, Zfpl1, Zfpm1, Zfpm2, Zfr, Zfr2, Zfyve1, Zfyve16, Zfyve19, Zfyve21, Zfyve27, Zfyve28, Zfyve9, Zgpat,
Zgrf1, Zhx1, Zhx2, Zhx3, Zic4, Zkscan1, Zkscan14, Zkscan16, Zkscan17, Zkscan2, Zkscan3, Zkscan4, Zkscan5, Zkscan6, Zkscan7, Zkscan8, Zmat1, Zmat2, Zmat3, Zmat5, Zmiz1, Zmiz2, Zmpste24, Zmym1, Zmym2,
Zmym3, Zmym4, Zmym5, Zmym6, Zmynd11, Zmynd12, Zmynd15, Zmynd19, Zmynd8, Znfx1, Zng1, Znhit1, Znhit3, Znhit6, Znrd2, Znrf1, Znrf2, Znrf3, Zp3, Zpr1, Zranb1, Zranb2, Zranb3, Zrsr2, Zrsr2-ps1,
Zscan10, Zscan12, Zscan2, Zscan20, Zscan22, Zscan25, Zscan26, Zscan29, Zswim1, Zswim3, Zswim4, Zswim6, Zswim7, Zswim8, Zswim9, Zup1, Zwilch, Zxdc, Zyg11b, Zyx, Zzef1, Zzz3

Transcription factor: Sox17 (SRY (sex determining region Y)-box 17)
